Organism: Rattus norvegicus
Source: Gene Ontology annotations
Aspect: biological process
Evidence codes: IEP expression pattern; ISO sequence orthology; ISS sequence or structural similarity

Genes annotated directly (12):
- Atg7 (autophagy related 7): involved in, ISS; ISO
- Cav1 (caveolin 1): involved in, ISO
- Dnmt3b (DNA methyltransferase 3 beta): involved in, IEP PMID:23039253
- Egr1 (early growth response 1): involved in, IEP PMID:15734424
- Fas (Fas cell surface death receptor): involved in, ISO
- Foxo1 (forkhead box O1): involved in, ISS; ISO
- Gad1 (glutamate decarboxylase 1): involved in, IEP PMID:17712632
- Nox1 (NADPH oxidase 1): acts upstream of or within, ISO
- Pparg (peroxisome proliferator-activated receptor gamma): involved in, IEP PMID:22444276
- Runx2 (RUNX family transcription factor 2): involved in, IEP PMID:22198287
- Txn1 (thioredoxin 1): involved in, IEP PMID:21505996
- Txnrd1 (thioredoxin reductase 1): involved in, IEP PMID:21505996

GO term: cellular response to hyperoxia
Any process that results in a change in state or activity of a cell (in terms of movement, secretion, enzyme production, gene expression, etc.) as a result of a stimulus indicating increased oxygen tension.
Identifier: GO:0071455
Synonyms: cellular response to hyperoxic stress; cellular response to increased oxygen tension
Parent terms: is a cellular response to increased oxygen levels; is a response to hyperoxia; is a cellular response to chemical stress
